Organism: Rattus norvegicus
Source: Alliance of Genome Resources disease annotations
Evidence codes: IEA electronic annotation

Associated genes (1):
- Dsp (desmoplakin): implicated via orthology, IEA based on DSP (Hsa), Dsp (Mmu)

Disease: arrhythmogenic right ventricular dysplasia 8
An arrhythmogenic right ventricular dysplasia that has material basis in heterozygous mutation in the gene encoding desmoplakin (DSP) on chromosome 6p24.
Identifier: DOID:0110076
Synonyms: arrhythmogenic right ventricular cardiomyopathy 8; arrhythmogenic right ventricular cardiomyopathy, type 8; ARVC8; ARVD8; familial arrhythmogenic right ventricular dysplasia 8
Parent terms: is a arrhythmogenic right ventricular cardiomyopathy; is a autosomal dominant disease
